Organism: Homo sapiens
Source: Probes & Drugs

Targets (9):
- CHRM4 (cholinergic receptor muscarinic 4): biochemical pActivity 5.49
- CHRM3 (cholinergic receptor muscarinic 3): biochemical pActivity 5.49
- CHRM5 (cholinergic receptor muscarinic 5): biochemical pActivity 5.49
- SLC6A2 (solute carrier family 6 member 2): biochemical pActivity 5.96
- ADRA2C (adrenoceptor alpha 2C): biochemical pActivity 5.64
- CHRM1 (cholinergic receptor muscarinic 1): biochemical pActivity 5.49
- ADRA2A (adrenoceptor alpha 2A): biochemical pActivity 5.64
- ADRA2B (adrenoceptor alpha 2B): biochemical pActivity 5.64
- CHRM2 (cholinergic receptor muscarinic 2): biochemical pActivity 5.49

Compound: PD177944
